Organism: Homo sapiens
Source: Enrichr library PFOCR Pathways 2023
Set type: genes read from a pathway figure of a published paper
Resource: https://pfocr.wikipathways.org/

Genes (16):
CYP17A1 CYP7B1 HSD17B3 AKR1C3 SRD5A1 HSD3B1 HSD17B2 AKR1C2 AKR1C1 HSD3B2 AKR1C18 CYP11A1 UGT2B15 HSD3B3 HSD3B6 AKR1C21

Gene set: PMC4556222 F2
Study: PMC4556222
